# positive regulation of synaptonemal complex assembly

Organism: Mus musculus
Source: Gene Ontology annotations
Aspect: biological process
Evidence codes: IMP mutant phenotype

Any process that activates or increases the frequency, rate or extent of synaptonemal complex assembly.

Genes annotated directly (1):
- Redic1 (regulator of DNA class I crossover intermediates 1): involved in, IMP PMID:37612290

Identifier: GO:1905088
Synonyms: positive regulation of synaptonemal complex formation; up regulation of synaptonemal complex assembly; up regulation of synaptonemal complex formation; up-regulation of synaptonemal complex assembly; up-regulation of synaptonemal complex formation; upregulation of synaptonemal complex assembly
Parent terms: is a positive regulation of cellular component biogenesis; is a positive regulation of cell cycle process; is a regulation of synaptonemal complex assembly; is a positive regulation of reproductive process; is a positive regulation of chromosome organization
Regulates: positively regulates synaptonemal complex assembly
